COPZ1 (Homo sapiens): relations recorded in MSigDB transcription factor motif sets

COPZ1 has its expression controlled by FOXO4; HIF1A; MAX; MYC; SP1.